GO term: glutathione transport
Species: Canis lupus familiaris
Database: Gene Ontology annotations
Description: The directed movement of glutathione, the tripeptide glutamylcysteinylglycine, into, out of or within a cell, or between cells, by means of some agent such as a transporter or pore.
Identifier: GO:0034635
Parent terms: is a tripeptide transport; is a modified amino acid transport; is a sulfur compound transport
Child terms with annotated genes: glutathione transmembrane transport (4)
Aspect: biological process
Evidence codes: IEA electronic annotation

Genes annotated directly (2):
- MGST1 (microsomal glutathione S-transferase 1): involved in, IEA
- NHERF1 (NHERF family PDZ scaffold protein 1): involved in, IEA

Further genes annotated to more specific terms (4):
- ABCC1 (ATP binding cassette subfamily C member 1)
- ABCC5 (ATP binding cassette subfamily C member 5)
- GJA1 (gap junction protein alpha 1)
- SLC25A40 (solute carrier family 25 member 40)
